# aldehyde dehydrogenase (NADP+) activity

Organism: Macaca mulatta
Source: Gene Ontology annotations
Aspect: molecular function
Evidence codes: IEA electronic annotation

Catalysis of the reaction: an aldehyde + NADP+ + H2O = an acid + NADPH + H+.

Genes annotated directly (1):
- RDH11 (retinol dehydrogenase 11): enables, IEA

Identifier: GO:0033721
Parent terms: is a aldehyde dehydrogenase [NAD(P)+] activity
